Disease: recurrent hypersomnia
Species: Xenopus laevis
Database: Alliance of Genome Resources disease annotations
Description: A sleep disorder that involves recurring bouts of excessive amounts of sleepiness.
Identifier: DOID:8619
Synonyms: disorders of excessive somnolence; DOES (Disorders of Excessive Somnolence); Excessive Somnolence Disorder; excessive somnolence disorders; Hypersomnia; Hypersomnias
Parent terms: is a Intrinsic Sleep Disorders
Child terms with annotated genes: narcolepsy (10)
Evidence codes: IEA electronic annotation

Associated genes (2):
- chkb.L (choline kinase beta L homeolog): implicated via orthology, IEA based on CHKB (Hsa)
- chkb.S (choline kinase beta S homeolog): implicated via orthology, IEA based on CHKB (Hsa)

Further genes annotated to more specific terms (8):
- dnmt1.S (DNA methyltransferase 1 S homeolog)
- dnmt1.L (DNA methyltransferase 1 L homeolog)
- cd40lg.L (CD40 ligand (TNF superfamily, member 5, hyper-IgM syndrome) L homeolog)
- cd40lg.S (CD40 ligand (TNF superfamily, member 5, hyper-IgM syndrome) S homeolog)
- hcrt.S (hypocretin (orexin) neuropeptide precursor S homeolog)
- atxn3.S (ataxin 3 S homeolog)
- atxn3.L (ataxin 3 L homeolog)
- hcrt.L (hypocretin (orexin) neuropeptide precursor L homeolog)
